ocular tuberculosis
Mus musculus, Alliance of Genome Resources disease annotations

A tuberculosis that is located in some eye, has material basis in Mycobacterium tuberculosis, and has symptom inflamed eyes.

Identifier: DOID:0070344
Synonyms: ocular tuberculoses
Parent terms: is a tuberculosis; is a Bacterial Eye Infections
Evidence codes: IEA electronic annotation

Associated genes (1):
- Il10 (interleukin 10): marker via orthology, IEA based on IL10 (Hsa)
